# holocytochrome-c synthase activity

Organism: Mus musculus
Source: Gene Ontology annotations
Aspect: molecular function
Evidence codes: IBA biological aspect of ancestor; IEA electronic annotation; ISO sequence orthology; ISS sequence or structural similarity

Catalysis of the reaction: holocytochrome c = apocytochrome c + heme.

Genes annotated directly (1):
- Hccs (holocytochrome c synthetase): enables, IEA; ISS; IBA; ISO

Identifier: GO:0004408
Parent terms: is a carbon-sulfur lyase activity; is a catalytic activity, acting on a protein
